Organism: Mus musculus (genes given as human orthologs)
Source: Harmonizome dataset Allen Brain Atlas Adult Mouse Brain Tissue Gene Expression Profiles
Set type: tissue
Association: gene-tissue associations by differential expression of gene across tissues
Measurement: gene expression by in situ hybridization

High expression (372):
MDH1, ZNF43, DLGAP1, HNRNPU, IMP3, LIN7B, MRPL38, TMEM45A, PCSK2, CYFIP2, EIF3C, SRPX, SHANK2, ARPP19, CASC3, ATRX, PPP1R21, TMEM151A, R3HDM4, SPTAN1, CCK, RPAP3, BORCS6, WDR48, TTLL11,
ARFGAP2, TM4SF5, PGM2L1, CAMSAP2, DYNC1H1, RAB6A, CYRIB, KCNV1, ARHGAP32, OXSM, NOL4, INPP5D, ARNT2, OIP5, TRAK2, SRPK2, TUBGCP6, STAP1, PSMC3, GATAD2B, CHRM3, CAPN5, BCAS2, TECPR2, GNL2,
HSPBP1, PPME1, PGK1, FSCN1, TNFRSF11A, CREG2, PAK1, OR4E2, OLFM2, SORL1, OPCML, ZNF143, BRK1, TMEM42, ANTXRL, GK5, LRRC4C, TXN2, BOD1, FAM131B, CTU1, NDRG3, SH3BGRL3, RBM34, H1-3,
LACTB2, VMO1, GCFC2, ZDHHC24, C6orf163, CORO1B, POLDIP2, PCNP, HTATIP2, NT5C, GNRHR, GIPC1, ATG9A, STARD8, GRK6, CACNG3, FGFR1OP2, RAB39B, GNL1, GNB1, DUSP3, ADAM15, CADM2, DMGDH, KATNAL1,
PPP1R37, GOLGA2, KCNB1, ACVR1B, ZNF260, VPS13A, DNAJA2, RAB1A, FKBP15, SMTNL1, FXYD7, DLGAP2, RNF126, IRF2BPL, TTC13, UBE2E2, MAN1C1, PCLO, GADD45A, DPY19L1, TMEM63C, CTNND2, ADAP1, CETN1, AP4S1,
TRUB2, EPOP, HKDC1, SNUPN, ABCD2, VAPA, DPP3, GABRA1, BSN, PPM1K, NLGN1, FHOD3, MYO9A, NUDT3, RANBP3, FBXL14, GINS1, CYB5D1, ST6GAL2, EID2, COX18, MLLT3, SAFB, RAPH1, RELCH,
ABHD14A, DNASE1L2, MRPL48, DKKL1, C15orf40, USP12, VPS45, ANGEL1, CDC26, PAK5, TPR, SLC61A1, MYO18A, RPS6KA3, SV2B, PRADC1, ATP1A1, RB1, NAPA, TMEM14A, DNAJC14, UXS1, ATP6V0C, EPHB6, SLC30A8,
ZNF771, BMF, EXTL1, TSPAN5, SHISA5, HERC3, C11orf68, SMIM7, KLF10, BMP1, SUSD5, CGGBP1, CELSR2, MMP17, RGS13, RAB11FIP2, MRPS17, SMYD5, SEC11A, IRF2, KLK5, PSMB10, VPS4B, EGLN1, SELENOW,
ZWINT, CTNNA2, CBX6, PREX1, ZGPAT, STAM, DMAC1, EVC2, LOC100129520, CHMP7, NCF4, ZNF668, UQCC4, MRAS, TNNC1, MAN1A2, IL1RAPL2, SUSD4, MBOAT2, SNX13, HCFC2, TMED9, STARD3, ZDHHC8, MELK,
LTK, QTMAN, MYBPHL, RAB17, EMC4, ACAP3, HPGDS, GFRA2, ATL1, RNF8, KRT77, TMEM121, SFXN3, MTERF2, ADGRL1, MAPK11, MAT2B, KCNQ5, HSPA2, SYTL2, RALGAPA1, ZBTB45, ARL16, UBE2B, SAP30BP,
ZFAND1, LMTK2, NOPCHAP1, MAGI2, TRIM50, KLHL2, ATP8A1, DMTN, KCNH3, PACS1, LDLRAD4, WWC1, CDH10, KIFAP3, RANBP9, CHD5, IL17RA, DPF1, DR1, PDZRN3, ELP6, C2orf69, CEBPE, UBTD2, DACT2,
ITPKA, RPE, TBC1D30, ADRA2C, EVI5, UBE2G1, PRDM15, NEU1, OR10J5, TGFBR3, PRKCB, RTN4RL2, UBR3, TNPO2, ROCK1, CDK2AP2, CATSPERZ, C17orf67, OSTM1, RAD52, SELE, SRM, POLB, IFRD1, CDKL3,
ADRA1D, TMEM38A, CACNB1, POP5, DCTN6, ATL2, UNC50, DSG3, KCNH7, SELENOK, UGT1A6, TNFAIP6, FAM228A, NCOR2, TPPP, RBM5, YRDC, SPRY2, AQP2, XPNPEP1, TEX28, LOC101928761, NIPA2, RNF146, SNW1,
DYRK2, SMAP1, PPP2R2C, FBXO11, EVC, PDAP1, KLC1, TRIAP1, PEBP1, OPN1SW, ACSM3, UTP25, BABAM2, COMMD3, PTPN20, HECW2, IER5L, ADCY2, HYKK, KIAA1549L, YIPF1, STK38, NRN1, DCTN3, SPRED2,
TBP, SLC39A10, SLC16A7, RAB33A, PCDHA6, NGRN, RBP2, SPATA31F1, PRICKLE1, OVOS2P, TNFRSF18, FRRS1L, ZDHHC16, ABCB6, CYB561, G2E3, ASAP2, MED13L, CPNE8, TMEM50A, RNF114, PUSL1

Low expression (494):
SPMIP9, ADAMTS1, IZUMO3, TACR3, TSHB, LMO1, SEMA3B, NCOA4, PLXNC1, KNL1, EPGN, CFAP65, ZNF496, ODAD2, SLC22A6, CNPY1, CEP70, TRAPPC3L, HPSE2, KRT40, TAS2R42, NR4A2, METTL22, UNC93A, ASTL,
SLC6A4, HEPACAM, GALR1, LOC730159, RTEL1, TULP4, HCRTR2, GK, HOPX, ZBTB14, NRF1, CLEC12A, SLCO1B3, CD81, HOXD10, CGRRF1, ESYT1, CCDC137, PLA2G12A, EBF3, ATP5PF, LAT, SELENOP, SLC6A12, MAPK12,
A2M, KIF5B, IRF1, STEAP4, BCAN, ADRA2B, PMCH, NFYC, LRRC1, CDH17, CATSPERB, RORC, CLDN10, PRSS37, AK8, RHOG, GJA1, DIPK1C, FTCD, TRPM3, CRB1, AMN, TSTD1, SLC36A4, FAM76B,
RPN2, MALL, BTG1, PTPN18, STK32A, SLC4A4, JAM2, AGPAT3, MICU2, CALB2, SMIM20, PLCD4, OLFML1, RCBTB2, NTS, C3AR1, WIF1, CD5L, NGB, NELL1, CDH2, EML6, SEMA4G, SOX10, SLC18A1,
DENND5A, SOX13, VWA1, MLANA, KCNJ16, DGKA, CLRN3, CATSPERG, DBI, PDGFRB, FRS3, GJD3, GJC3, CA14, SLC4A8, CYP7A1, CD300LF, CORO1C, PRC1, PIGP, DTNA, SLC6A9, TTC24, ECE2, POFUT2,
HBEGF, G3BP1, MMP28, MRPS28, CLIC6, QKI, RCL1, PALLD, OLIG1, CCNA1, PAX6, ZBTB20, CD74, RXRB, GLTP, OVCH2, PCSK6, EMC9, TMEM63A, GPRC5A, NUBPL, GALNT1, DDX59, CD248, MMP8,
SLC6A16, NGFR, NDUFV3, COL5A2, MR1, LRRC42, DNAJC16, SYTL3, ARMH3, IRF6, ABCG8, LRP5, GFAP, PAPOLA, MEIOC, SERPINH1, CDS2, SLC29A1, CLVS2, CA9, RPL14, MBOAT1, NR1H3, GPHN, LGALS8,
SLC35D2, SLC24A1, DAAM2, GSDME, TBC1D12, PACS2, S100A16, GNAT1, LMBR1L, VSX2, VTN, ZNF423, IFT70A, SLCO3A1, UNC13D, COL9A1, CAPN13, PHGDH, COPB2, MSL1, PLP1, ATP2C2, PELO, LGALS9B, ABCA9,
IL17RB, ERMAP, CHST2, LIMS1, SCML4, SLC4A7, TCF7L2, NECTIN4, PTDSS2, WSCD1, FBLN1, UGT2B28, PAX3, ATP11A, KRT25, FNTA, MBP, NGDN, B4GALT4, GBP2, GEN1, YDJC, CARHSP1, ZNF219, SEMA6A,
SLC22A2, CCDC146, TPPP3, CFDP1, TRPC4AP, GLUL, CLDN5, ATP13A5, ODAD4, CA1, CREB5, TMC6, SLC5A3, MCOLN3, SPRY1, LEFTY2, TAAR5, SLC13A1, FRMD4A, ANKFN1, DPM3, TBKBP1, SREBF1, TTC12, FBRS,
NFIL3, ETAA1, NAPEPLD, FGFR3, DNAH10, CP, SEMA6D, PDE9A, CRY1, GFI1B, REC8, MYRF, IRAG1, OSBPL9, CFI, AQP4, NDRG1, CD93, CCDC6, MED9, SLC2A5, CENPF, WDR41, PLCH1, KLKB1,
GAL, PNMA8B, CNN3, SERINC5, ARRDC3, FEZ1, SIRT2, GGN, OR4C3, MNS1, FASN, EPS15L1, PEG3, NAALAD2, MAGEB1, CBLN3, ASCL2, LAMP1, CYTIP, SLC19A1, ZP3, TSPAN2, RYR3, EEIG1, PNCK,
ADCY8, ABAT, GATM, VCAM1, EMP1, RET, MRPS22, NACA, NBR1, PFKFB1, PDXK, SLC34A3, SCYL1, RGS3, NADSYN1, PLLP, UBE2L3, IL13RA2, UFL1, GADD45G, FCER1G, MGAM, DLX3, CBX3, CCNK,
SLAIN1, TSPAN4, PTGDS, RCAN3, ABHD14B, CALCR, FFAR2, KCNK13, GNRH1, PLEKHG3, MAGEL2, AMIGO2, BLMH, INTS9, PLTP, NR2E3, ATP2B3, GPR137, TMLHE, MTSS2, ZNF226, STPG4, SLC31A1, NDUFS1, OCLN,
DNER, CIDEB, GFRA1, OR1N2, CNMD, ANXA9, ZHX1, SLC9A7, FLNA, FGD5, ETS1, PCBP3, ORMDL3, BCAS1, IVD, ARMH4, SLC18A2, PLA2G7, SON, HSPB8, FASTKD4, PRRC2C, PARVG, SIGLEC1, RHOBTB3,
SPARC, ATF3, ZNRD2, CNTFR, OPTN, TBC1D4, NCS1, TNFAIP3, MICALL1, SLC6A13, UBN2, PRPS1L1, PICALM, NHERF2, MKRN1, CACHD1, ST8SIA4, PTPRB, VAV1, CAV1, PDK4, CIAO1, MYBBP1A, MOB3B, ANKRD65,
NFX1, CA2, LAMB2, ING5, ZNF598, PRELP, RAB30, TMEM71, NRSN2, KCNJ13, IKZF1, TEAD2, PLEKHH1, JUN, SLC13A2, PHKB, NID1, CYP2J2, ATAD2B, CD274, ISOC1, BLOC1S4, BBS2, PPP1R13B, ALDH2,
WDR55, GPC4, IGFBP3, NEK3, PELI2, IRAK1, A1CF, CGNL1, HEATR5B, EIF4G2, OPRM1, FGFR1, MAP2K6, CBLIF, SETBP1, FGB, APOE, EHD4, ARHGEF19, SIAH3, GKAP1, ZNHIT6, FBXL21P, CLIC4, MBTD1,
SRSF2, C1QL2, PBLD, NUCB1, GRB10, ENTPD6, AAMDC, TSPAN9, OTOS, LRRC69, SMTN, TMEM242, PNPO, AIF1L, TRAP1, AGAP3, RASGRF1, SNCAIP, GRIK1, PARD3, SPAST, SOX11, RASSF2, MKLN1, SEMA5B,
DCAF11, APPL2, MAGED1, QDPR, MPDU1, WNT3A, DTX3, SLC38A4, CLK1, UNC80, S100G, MTRR, ABCG2, USP54, PPOX, BTLA, CD63, MRPL39, PDGFRA

Set: Somatomotor areas
